Organism: Homo sapiens
Source: miEAA, GO Annotations indirect mature

microRNAs (5):
- hsa-miR-133a-3p
- hsa-miR-133b
- hsa-miR-26b-5p
- hsa-miR-513a-3p
- hsa-miR-92a-3p

microRNA set: negative regulation of biosynthetic process (GO:0009890)
